Latilactobacillus curvatus: curated Gene Ontology annotations
Source: UniProt-GOA
Evidence codes: EXP inferred from experiment; IDA direct assay

defense response to Gram-positive bacterium (biological process, GO:0050830)
- P84886 (Bacteriocin curvaticin): involved in, IDA PMID:16244793

extracellular region (cellular component, GO:0005576)
- C0HK82 (Bacteriocin curvaticin DN317): located in, EXP PMID:27812926
- P84886: located in, IDA PMID:16244793
